# ZBTB33 (zinc finger and BTB domain containing 33)

Organism: Homo sapiens
Source: ChIP-Atlas target genes
Method: ChIP-seq peaks within 5 kb of the transcription start site, averaged over public experiments; at most 1,000 genes are listed

Genes ranked by mean peak score (1000):
DENR, SUPT5H, MARCHF7, UHRF2, STYXL1, ZBED11, SSMEM1, PSMD5, WDR27, C6orf120, CDK12, PRDX1, TMEM209, NOP14, GRK4, SMIM10L1, PRH1-TAS2R14, MAP2K2, FAM135A, QRICH1, TUBGCP5, MAP3K7CL, MLX, NCAPG, SKA3,
MRPL57, CCT8, BTBD10, RPS6, COASY, PUF60, LUC7L2, STRIP1, NCOA4, CCNC, STXBP4, COX11, ARF3, WDR73, RPL12, LRSAM1, ANKFY1, ZZZ3, RPS11, SH3GL1, CHAF1A, TMEM79, SMG5, AKAP11, IKZF5,
ACADSB, FASTKD2, TAS1R1, NOL9, COQ9, CIAPIN1, RPL17-C18orf32, RPL17, PBLD, HNRNPH3, PTPN4, STAT3, ASXL1, SRCAP, LOC730183, ERGIC2, TMEM88, NAA35, NMB, ERCC6L2, NOL11, ATF2, MTRNR2L8, BANP, XPC,
LSM3, TIPIN, TAOK1, C6orf89, RPS28, NDUFA7, SLC25A11, RNF167, MAD1L1, TMEM18, MAPK14, SLC26A8, MMS22L, USP54, SPEGNB, GMPPA, EIF4A3, SRSF10, RPL10A, RFC5, KBTBD6, ANKRD13C, KIF5A, DCTN2, COPB2,
MED1, GPATCH3, CDC5L, IREB2, NSUN3, DHFR2, PAXBP1, PPP4R3B, ETFA, CEP350, RPS19, RC3H2, TMCO1, HSBP1, SPDL1, POLR2E, THADA, SHPRH, KIAA1191, THAP1, SCAMP5, MICOS10-NBL1, MICOS10, ARL10, RPS15A,
TTC23, LRRC28, SEPTIN7, SLC39A7, RXRB, GORASP2, HERC1, MATR3, CAND1, DBNDD1, NANP, MTRNR2L2, MSH3, DHFR, SUGP1, MAU2, FSIP1, SEC62, SEC22C, NKTR, DRC4, IFRD1, SLC15A4, RPL7A, MED22,
MAP3K7, PHF12, ASH2L, MTRNR2L1, POP7, KAZALD1, EIF5, RPL26, SIPA1L1, ZNF317, PURA, SRRT, ZNF286A, HSPA4, MRPS18C, HELQ, MAK16, CDC20, FAM76A, HSD17B8, C5orf24, ECHS1, SNRPG, TTC32, ZFC3H1,
THAP2, WDR77, ATP5PB, CFAP70, DARS1, HASPIN, RPL27A, AHCTF1, SRP19, DNAJC27, DHX37, BRI3BP, GRWD1, HSPH1, ADAT1, NAA38, UBE2D3, POLDIP3, INKA2, DDX20, ABI1, RCC1, CYB5D1, SPAG16, LTV1,
MPC2, DCAF6, TGOLN2, AGA, KIN, ATP5F1C, ASPDH, DBR1, NDUFA11, PXMP2, JOSD2, DNAJB4, ATF7-NPFF, ATF7, DNTTIP2, ZNF420, RPS7, FUBP1, AKAP1, ATF4, POLE, RFC3, MAP10, SMNDC1, CHUK,
ZNF850, ZNF346, EFHC1, VMAC, MRPS7, GGA3, RPS15, METTL16, MICU2, SETDB2, CAB39L, TTC14, UBR3, METTL5, NFYC, TADA3, ARPC4-TTLL3, ARPC4, RPL23A, RAB34, RBM15, RBM26, ZFP91, LPXN, TMEM245,
ZNF582, POLR2B, NOA1, SLC39A9, ERH, VDAC3, MFSD8, ABHD18, RPS2, GPBP1, RMI1, HNRNPK, CUL3, UBALD1, AURKAIP1, GOLGA8B, RNF151, NRBF2, SNX5, MGME1, YOD1, PFKFB2, SAXO1, RRAGA, TMEM183A,
CCDC77, INTS13, FGFR1OP2, ZNF566, MBTPS1, BCAS3, SLC12A2, ETF1, GDI2, RBPJ, CSDE1, ADNP, CCNT1, UBE2D2, PCMTD1, ERLIN2, DSE, CHURC1-FNTB, CHURC1, PSMB2, VMP1, PTRH2, AGBL3, IMP3, RNPC3,
BZW1, SPRTN, EXOC8, SF1, YIPF3, POLR1C, WDR6, ALDH16A1, TSPYL1, ZNF790, ACTRT3, ZNF414, ZNF345, RAB33B, CD2AP, PSMD2, DMXL1, NPTN, RPS3A, RELCH, PIGN, USP53, INTS9, HMBOX1, CLPTM1,
CREBZF, DZIP3, CIP2A, LAMP1, MTRF1L, SLC35B4, SMC4, IFT80, LIN7C, BCLAF1, ERICH6, NUDT2, KIF24, SNRPC, SMARCAL1, DRG1, PIGW, MYO19, KBTBD7, TRIM37, GRB2, PCID2, CUL4A, GLCE, PPM1G,
C1orf74, EHD1, IFT46, PDRG1, TAF1D, BKGD, SEC63, BUB1B, ZBTB2, DIDO1, CNPY2, PTGES3, ATP5MC1, SMARCA5, ZNF136, TMEM127, CIAO1, NOP16, HIGD2A, LSS, MAGOHB, GID8, VIPAS39, AHSA1, PIH1D1,
THAP7, ABCC10, NPM1, PPIL3, NIF3L1, ZMYM3, KAT6A, RAMAC, SCGB1C2, ZNF143, ZNF219, TRAPPC2, OFD1, MAGT1, COX7B, PEX14, DFFA, MRPL12, SENP7, USP39, C2orf68, SLU7, PTTG1, TARDBP, ZNF500,
TAB3, PMF1-BGLAP, PMF1, FOXO3B, PPP1R12A, NOP58, TRAPPC6B, PNN, TEX9, TMEM253, TMEM107, LRFN3, SLC25A4, RAPGEF6, USP47, MOB1A, SAP18, CUL5, SSBP2, NSRP1, AGL, SBNO1, MRPS14, PSENEN, LIN37,
SPATC1L, EXOSC10, DDHD2, PHB1, SMDT1, ICMT, LSM8, HELLS, PHF5A, ACO2, TSPYL4, H3C15, H3C14, H2AC19, H2AC18, COPS3, CENPC, ZNG1E, CCT5, ATPSCKMT, NPRL3, ZNF341, SPC25, ASPH, IFT74,
GGNBP2, FDPS, DDX19A, STK38L, SPATA33, METTL2B, LARP1B, ZNG1C, SVIP, YY1, ZWILCH, RPL4, GPR19, MRPS18B, CAMK2D, SCGB1C1, MYSM1, INO80, DHX16, RSL24D1, CNP, MRE11, ANKRD49, NUDT5, CDC123,
PPP1R42, WDR74, PIK3R2, COL23A1, CCDC200, PIBF1, DIS3, RPP38, NFAT5, PKIG, ZNG1F, RPGRIP1L, FTO, STK16, GLB1L, PTPN1, SMG7, PPOX, GGH, NMRAL1, HMOX2, ASNSD1, ASDURF, ANAPC5, PTGR2,
ADISSP, DNAJA3, SMC1B, RIBC2, ZNF614, CLPB, NKRF, UPF3A, GGA1, RICTOR, ZCCHC14, EIF4A2, MRTO4, EMC1, TXNL1, HSPA12A, FADD, ATF6, H2BC11, H2AC11, ATAD3A, TRA2A, MTHFD1, PPP1R2, H4C9,
TXNDC9, EIF5B, ANKRD54, EIF3L, THTPA, ENO4, KPNA2, CHIC2, RPL24, MTMR8, SCNM1, LYSMD1, ZFHX2, TAB2, SF3A2, PLEKHJ1, DDX3X, HINT1, CDIN1, SLC25A26, CTXN2, NUP133, SQSTM1, NFATC3, NUCLEOLIN,
RBM4B, RALBP1, PARPBP, NUP37, TROAP, GPN3, FAM216A, DCAF8, ADSS2, PDPR, WDR59, TRIM52, NBPF11, MGAT4B, CAAP1, SNU13, ANAPC4, PRPF4, CDC26, MYEF2, ZNF789, TMED2, RGPD1, NMD3, CD320,
RGPD2, SPTY2D1, SUGT1, CDAN1, HNRNPA0, ZNF302, CCNJ, NBPF12, CACYBP, ZNF559-ZNF177, ZNF559, PLXDC1, H4C11, MKKS, FKBPL, ATF6B, RACK1, SAR1A, PDE12, LSM14A, EP400, MIR3667HG, PPIL4, ZKSCAN2, HNRNPU,
AARSD1, MTFR1L, PSPH, CCT6A, H4C12, NDUFAF5, ESF1, ZDHHC5, HUWE1, TBC1D5, GTF3C2, TFRC, ZUP1, WRNIP1, VPS29, RAD9B, EIF1AD, BANF1, DCAKD, ITGB1BP1, CPSF3, RNF113A, NDUFA1, ZFYVE26, RAD51B,
SMC5, NFYB, OIP5, NUSAP1, SMC1A, RIBC1, MOB4, ZBTB25, ZBTB1, SNRNP70, EIF2AK2, PARP1, ZNF512B, SETD5, ZNF527, BAG4, SCAMP3, ZW10, MRPS22, SENP6, NOC3L, UBB, RPL23, ACCS, TET1,
LSM1, RAB5C, RRP1B, HSF2BP, SAMD8, TFR2, RPN1, DHDDS, SLX4IP, TMED7-TICAM2, TMED7, FUS, WASHC4, NGDN, NUDT19, EPRS1, WRAP53, TP53, PARP2, DEAF1, SSR4, SLX1B, SLX1A, IDH3G, BOLA2B,
BOLA2, TCERG1, TOPORS, TZMP1, KCNAB3, CNTROB, H4C3, H1-6, PGK1, CELF1, TMEM80, CDC25B, SEC61A1, RANBP1, UPF3B, ATG5, FAM50B, ZRANB3, R3HDM1, DDX42, CCDC47, CCNH, SLC13A3, DUSP13B, CYB561D1,
PDCL3, ARHGAP35, GSTO2, ANKRD17, CLP1, AP4E1, SEC31A, ILF2, SMARCD2, BOLA2-SMG1P6, HELZ2, NAA60, FAM153B, ZNF687, RAD52, PIAS4, GCA, SRSF5, TCF3, H4C15, H4C14, MAPKAPK5, CENPB, CHERP, EAPP,
NDUFB6, TP53RK, SLC25A28, GUK1, HDAC10, PISD, PSMA5, TIMM22, CCNG1, CTNNA1, SIRT4, PTPN6, C12orf57, NANS, CNKSR3, H4C4, SHANK3, ZYG11A, PPP1R15A, PA2G4, CETN3, SACM1L, MYLK4, MTO1, HBQ1,
ZNF829, ZNF568, WDR12, CARF, ZCWPW1, MEPCE, WDR44, CHFR, LDLR, SLC25A33, OSBPL11, PSPC1, ZFP30, HBA1, TTI2, OPA1, HIBCH, C10orf143, GANAB, MIS18BP1, ZNF444, TCTN1, SUV39H1, LRRC8A, KYAT1,
SS18L2, NUP214, PEX11B, DYNC2I2, TBC1D17, AKT1S1, CDKN2D, FBXO46, NACA, FANCC, STRADA, PEBP1, PAPLN, KLHL12, UNG, ALKBH2, MAFF, SNRPE, RAB1B, NAT10, FLT3LG, POLR1B, LARS1, GBA1, POLE3,
C9orf43, REV3L, AFF4, KIF18B, SPEN, NUCKS1, UIMC1, STAT1, SOWAHC, SEPTIN10, FZD6, FCSK, DCLRE1B, AP4B1, FLNA, EMD, NRL, TNFRSF12A, KLHL18, KIF9, TMEM248, SERBP1, EXOSC2, RIMBP3C, RIMBP3B,
RACGAP1, G2E3, GALNT11, RASGRF1, EIF3A, AHCY, VHL, CYC1, RIC8B, EEF2, SNAPC3, JAM3, PPM1D, ZNF511, TUBGCP2, SMURF2, UNK, SREK1, RPS29, DPY19L4, WDR19, H3-3B, VANGL2, SMOC1, PLEKHA4,
LYL1, NSUN4, MRTFB, TAF7, SNRNP35, DUX4, H4C2, PRKDC, MCM4, KHDRBS1, CHRNA5, MAD2L1, RBM34, HSD17B11, TOMM6, DARS2, CENPL, HMGCS1, UMAD1, KIAA2013, NMT1, ARMH3, RPL3, PABIR1, H3C2,
ARL6IP1, SELENOW, PPP2CB, ADNP2, SAP30, SART1, CLPX, NICN1, ZNF236, ZNF764, SMN2, SMN1, COMMD1, SP2, RABGGTB, SNX17, EIF2B4, NUF2, POLRMT, CREM, UBE4B, FUNDC2, F8, EXO5, CCDC28A,
EEF1G, TRIM26, TRIP4, GPR146, SFRP4, EPDR1, DPF2, MARCHF8, SRSF1, GLDC, DAXX, SIRT5, MVB12A, PTPMT1, LCMT1, PSMG2, NR2C2AP, ZNG1B, SPRYD4, CSTB, PSMD9, HPD, FAM161B, COQ6, WWOX,
DNALI1, KCTD3, MLLT6, SUCLG1, TRAF2, UBA2, CTF1, BCL7C, GDPD3, TIMM10B, ARFIP2, RAD23A, H2BC4, H2AC6, PGLS, FBXL19, HERPUD2, VRK1, CLEC11A, CFD, GNAI2, ACOT7, NUP85, FNTA, FGF11,
PKM, SPTBN4, MTRNR2L9, ABCF2, INTS1, U2SURP, SNX9, CNNM2, FRG2C, ZNG1A, MARCHF9, CDK4, MCCC2, ZNF416, ZIK1, TYW1, SBDS, TPP2, ZBTB22, HCFC1R1, ZNF557, GDF5, THYN1, ACAD8, FBXO31,
ATP2A1, TMEM102, FBN1, TRPC4AP, BLVRB, TOR1A, EGR1, THOC6, MOB1B, IFT140, CRAMP1, PSMB4, SNRPA, ACTMAP, MRPL52, RPS16, DCAF11, ECSIT, ATAD2B, GTPBP6, SLC29A1, SPA17, SIAE, CGRRF1, LRR1
